microRNA set: retrograde transport, endosome to Golgi (GO:0042147)
Species: Homo sapiens
Database: miEAA, GO Annotations indirect mature

microRNAs (1121):
hsa-miR-382-5p, hsa-miR-4420, hsa-miR-5186, hsa-miR-129-5p, hsa-miR-550a-5p, hsa-miR-6821-3p, hsa-miR-1266-3p, hsa-miR-6860, hsa-miR-4663, hsa-miR-5195-3p, hsa-miR-373-3p, hsa-miR-4469, hsa-miR-3119, hsa-miR-7-5p, hsa-miR-4725-3p, hsa-miR-19b-1-5p, hsa-miR-5000-5p, hsa-miR-376a-3p, hsa-miR-4652-5p, hsa-miR-130b-3p, hsa-miR-488-3p, hsa-miR-6867-3p, hsa-miR-6866-5p, hsa-miR-4659a-5p, hsa-miR-5706,
hsa-miR-10b-5p, hsa-miR-323b-3p, hsa-miR-4699-5p, hsa-miR-8055, hsa-miR-6499-3p, hsa-miR-6514-3p, hsa-miR-4505, hsa-miR-647, hsa-miR-6829-3p, hsa-miR-4753-3p, hsa-miR-6754-5p, hsa-miR-6836-3p, hsa-miR-1296-3p, hsa-miR-216a-3p, hsa-miR-4665-5p, hsa-miR-3976, hsa-miR-5589-5p, hsa-miR-30d-5p, hsa-miR-516b-5p, hsa-miR-4784, hsa-miR-4666a-5p, hsa-miR-411-5p, hsa-miR-6823-3p, hsa-miR-664b-5p, hsa-miR-1279,
hsa-miR-132-5p, hsa-miR-640, hsa-miR-181b-2-3p, hsa-miR-650, hsa-miR-2355-3p, hsa-miR-381-5p, hsa-miR-1262, hsa-miR-93-5p, hsa-miR-6885-3p, hsa-miR-6769a-5p, hsa-miR-519d-5p, hsa-miR-4779, hsa-miR-135b-5p, hsa-miR-142-5p, hsa-miR-3529-3p, hsa-miR-3666, hsa-miR-3198, hsa-miR-7-2-3p, hsa-miR-4710, hsa-miR-302d-3p, hsa-miR-548x-5p, hsa-miR-7703, hsa-miR-660-3p, hsa-miR-1224-3p, hsa-miR-188-3p,
hsa-miR-340-5p, hsa-miR-6833-3p, hsa-let-7b-3p, hsa-miR-15a-5p, hsa-miR-3124-3p, hsa-miR-302f, hsa-miR-1911-3p, hsa-miR-6848-3p, hsa-miR-218-5p, hsa-miR-1203, hsa-miR-5690, hsa-miR-6841-3p, hsa-miR-6793-5p, hsa-miR-7112-3p, hsa-miR-6788-5p, hsa-miR-6859-5p, hsa-miR-130a-3p, hsa-miR-4488, hsa-miR-490-3p, hsa-miR-615-3p, hsa-miR-616-5p, hsa-miR-4778-3p, hsa-miR-3147, hsa-miR-4500, hsa-miR-19a-5p,
hsa-miR-4666a-3p, hsa-miR-192-3p, hsa-miR-6084, hsa-miR-6832-3p, hsa-miR-519c-3p, hsa-miR-150-5p, hsa-miR-6501-3p, hsa-miR-143-5p, hsa-miR-5011-5p, hsa-miR-219b-3p, hsa-miR-5692a, hsa-miR-3689a-3p, hsa-miR-520c-3p, hsa-miR-5702, hsa-miR-3920, hsa-miR-424-5p, hsa-miR-1284, hsa-miR-3663-3p, hsa-miR-6883-5p, hsa-miR-3122, hsa-miR-1289, hsa-miR-6760-3p, hsa-miR-378a-5p, hsa-miR-607, hsa-miR-146b-5p,
hsa-miR-4650-3p, hsa-miR-3681-3p, hsa-miR-200c-3p, hsa-miR-6800-5p, hsa-miR-545-5p, hsa-miR-4799-5p, hsa-miR-5196-3p, hsa-miR-499b-3p, hsa-miR-190a-3p, hsa-miR-6771-3p, hsa-miR-20a-5p, hsa-miR-548f-3p, hsa-miR-20b-5p, hsa-miR-129-2-3p, hsa-miR-581, hsa-miR-4263, hsa-miR-548aj-5p, hsa-miR-450b-3p, hsa-miR-3065-3p, hsa-miR-5588-3p, hsa-miR-6894-5p, hsa-miR-3619-3p, hsa-miR-6881-5p, hsa-miR-7113-5p, hsa-miR-202-3p,
hsa-miR-766-5p, hsa-miR-4668-5p, hsa-miR-4781-3p, hsa-miR-103a-3p, hsa-miR-520g-3p, hsa-miR-937-5p, hsa-miR-3140-5p, hsa-miR-6793-3p, hsa-miR-4530, hsa-miR-920, hsa-miR-4719, hsa-miR-1294, hsa-miR-593-3p, hsa-miR-1185-5p, hsa-miR-377-5p, hsa-miR-526b-3p, hsa-miR-6830-5p, hsa-miR-499a-5p, hsa-miR-4418, hsa-miR-6129, hsa-miR-6858-5p, hsa-miR-6891-3p, hsa-miR-1285-3p, hsa-miR-2117, hsa-miR-335-5p,
hsa-miR-4524b-3p, hsa-miR-589-5p, hsa-miR-4311, hsa-miR-744-5p, hsa-miR-99a-3p, hsa-miR-619-5p, hsa-miR-449a, hsa-miR-8082, hsa-miR-98-5p, hsa-miR-579-3p, hsa-miR-466, hsa-miR-4760-3p, hsa-miR-331-3p, hsa-miR-5003-3p, hsa-miR-940, hsa-miR-3160-5p, hsa-miR-497-5p, hsa-miR-193b-3p, hsa-miR-3611, hsa-miR-767-5p, hsa-let-7b-5p, hsa-miR-4271, hsa-miR-1205, hsa-miR-374b-5p, hsa-miR-4698,
hsa-miR-3689c, hsa-miR-297, hsa-miR-93-3p, hsa-miR-495-5p, hsa-miR-6835-5p, hsa-miR-1277-5p, hsa-miR-6811-5p, hsa-miR-514b-5p, hsa-miR-3191-3p, hsa-miR-2115-3p, hsa-miR-1260b, hsa-miR-590-3p, hsa-miR-6876-5p, hsa-miR-4534, hsa-miR-3664-5p, hsa-miR-6731-3p, hsa-miR-26a-5p, hsa-miR-5787, hsa-miR-3202, hsa-miR-6773-3p, hsa-miR-661, hsa-miR-8085, hsa-miR-3192-5p, hsa-miR-3150a-3p, hsa-miR-5571-3p,
hsa-let-7a-5p, hsa-miR-6814-5p, hsa-miR-4687-5p, hsa-miR-3916, hsa-miR-4782-5p, hsa-miR-376a-5p, hsa-miR-4772-3p, hsa-miR-6799-5p, hsa-miR-4755-3p, hsa-miR-3919, hsa-miR-493-5p, hsa-miR-381-3p, hsa-miR-4708-5p, hsa-miR-21-5p, hsa-miR-5681a, hsa-miR-6127, hsa-miR-1972, hsa-miR-500b-3p, hsa-miR-4701-3p, hsa-miR-129-1-3p, hsa-miR-548ar-3p, hsa-miR-5100, hsa-miR-548t-3p, hsa-miR-520h, hsa-miR-16-5p,
hsa-miR-96-5p, hsa-miR-7153-5p, hsa-miR-5196-5p, hsa-miR-4646-5p, hsa-miR-3679-5p, hsa-miR-4645-5p, hsa-miR-1234-3p, hsa-miR-4254, hsa-miR-6791-3p, hsa-miR-4456, hsa-miR-6849-3p, hsa-miR-28-3p, hsa-miR-5692c, hsa-miR-606, hsa-miR-17-5p, hsa-miR-1910-3p, hsa-miR-4476, hsa-miR-7158-3p, hsa-miR-383-5p, hsa-miR-146a-5p, hsa-miR-105-5p, hsa-miR-6758-3p, hsa-miR-7155-3p, hsa-miR-548az-3p, hsa-miR-27b-3p,
hsa-miR-5587-5p, hsa-miR-1286, hsa-miR-7111-5p, hsa-miR-6734-3p, hsa-miR-372-3p, hsa-miR-211-5p, hsa-miR-2116-3p, hsa-miR-30c-5p, hsa-miR-6747-5p, hsa-let-7g-5p, hsa-miR-485-5p, hsa-miR-3922-5p, hsa-miR-6861-5p, hsa-miR-6729-3p, hsa-miR-548bb-3p, hsa-miR-4518, hsa-miR-483-5p, hsa-miR-513a-5p, hsa-miR-194-3p, hsa-miR-377-3p, hsa-miR-1295b-5p, hsa-miR-124-5p, hsa-miR-320b, hsa-miR-4692, hsa-miR-328-3p,
hsa-miR-342-3p, hsa-miR-8060, hsa-miR-561-5p, hsa-miR-548at-3p, hsa-miR-6873-5p, hsa-miR-6504-3p, hsa-miR-7109-3p, hsa-miR-299-3p, hsa-miR-4300, hsa-miR-3156-3p, hsa-miR-6786-3p, hsa-miR-2053, hsa-miR-3166, hsa-miR-653-3p, hsa-miR-574-3p, hsa-miR-1293, hsa-miR-939-3p, hsa-miR-95-5p, hsa-miR-4746-5p, hsa-miR-6499-5p, hsa-miR-1245b-5p, hsa-miR-320a-3p, hsa-miR-3671, hsa-miR-215-3p, hsa-miR-7162-5p,
hsa-miR-551b-5p, hsa-miR-634, hsa-miR-4739, hsa-miR-2110, hsa-miR-5582-3p, hsa-miR-6887-3p, hsa-miR-4684-5p, hsa-miR-544a, hsa-miR-432-5p, hsa-miR-4691-5p, hsa-miR-6810-5p, hsa-miR-4297, hsa-miR-596, hsa-miR-6850-3p, hsa-miR-574-5p, hsa-miR-302a-5p, hsa-miR-3944-5p, hsa-miR-33b-3p, hsa-miR-6780a-5p, hsa-miR-512-3p, hsa-miR-3691-3p, hsa-miR-4425, hsa-miR-363-5p, hsa-miR-125b-5p, hsa-miR-629-3p,
hsa-miR-519d-3p, hsa-miR-3679-3p, hsa-miR-3130-5p, hsa-miR-2355-5p, hsa-miR-548az-5p, hsa-miR-4462, hsa-miR-4430, hsa-miR-34a-5p, hsa-miR-3127-3p, hsa-miR-6884-3p, hsa-miR-3619-5p, hsa-miR-891a-3p, hsa-miR-4676-3p, hsa-miR-608, hsa-miR-1306-5p, hsa-miR-302b-3p, hsa-miR-4712-3p, hsa-miR-2114-3p, hsa-miR-4735-5p, hsa-miR-6732-5p, hsa-miR-199a-5p, hsa-miR-19b-2-5p, hsa-miR-4649-3p, hsa-miR-7111-3p, hsa-miR-6804-5p,
hsa-miR-3942-3p, hsa-miR-181b-3p, hsa-miR-449c-5p, hsa-miR-4502, hsa-miR-4703-5p, hsa-miR-493-3p, hsa-miR-155-5p, hsa-miR-561-3p, hsa-miR-132-3p, hsa-miR-4705, hsa-miR-4770, hsa-miR-4291, hsa-miR-421, hsa-miR-4659b-5p, hsa-miR-6817-5p, hsa-miR-4252, hsa-miR-30c-2-3p, hsa-miR-26a-1-3p, hsa-miR-1295b-3p, hsa-miR-4294, hsa-miR-205-3p, hsa-miR-101-3p, hsa-miR-6515-5p, hsa-miR-3180-5p, hsa-miR-4445-5p,
hsa-miR-759, hsa-miR-1912-3p, hsa-miR-4722-5p, hsa-miR-625-5p, hsa-miR-7156-3p, hsa-miR-6893-3p, hsa-miR-4309, hsa-miR-5580-3p, hsa-miR-7114-3p, hsa-miR-571, hsa-miR-1252-3p, hsa-miR-487b-3p, hsa-miR-515-5p, hsa-miR-28-5p, hsa-miR-548at-5p, hsa-miR-1299, hsa-miR-503-5p, hsa-miR-6802-5p, hsa-miR-1197, hsa-miR-205-5p, hsa-miR-374a-5p, hsa-miR-4713-5p, hsa-miR-655-5p, hsa-miR-34c-3p, hsa-miR-210-5p,
hsa-miR-144-3p, hsa-miR-6736-5p, hsa-miR-302c-3p, hsa-miR-4306, hsa-miR-6832-5p, hsa-miR-5695, hsa-miR-4270, hsa-miR-152-5p, hsa-miR-7159-3p, hsa-miR-126-3p, hsa-miR-1468-3p, hsa-miR-4512, hsa-miR-127-5p, hsa-miR-1-3p, hsa-miR-215-5p, hsa-miR-6735-3p, hsa-miR-875-3p, hsa-miR-6088, hsa-miR-659-3p, hsa-miR-6869-5p, hsa-miR-7851-3p, hsa-miR-4664-5p, hsa-miR-3937, hsa-miR-6728-5p, hsa-miR-548aw,
hsa-miR-4685-5p, hsa-miR-4718, hsa-miR-6765-5p, hsa-miR-548ac, hsa-miR-100-3p, hsa-miR-6511a-5p, hsa-miR-577, hsa-miR-1271-3p, hsa-miR-302a-3p, hsa-miR-138-5p, hsa-miR-4678, hsa-miR-3652, hsa-miR-548m, hsa-miR-4470, hsa-miR-300, hsa-miR-6878-3p, hsa-miR-4497, hsa-miR-149-3p, hsa-miR-4667-5p, hsa-miR-519b-3p, hsa-miR-198, hsa-miR-877-3p, hsa-miR-1537-5p, hsa-miR-532-3p, hsa-miR-6748-5p,
hsa-miR-6803-3p, hsa-miR-6765-3p, hsa-miR-30b-3p, hsa-miR-6741-3p, hsa-miR-3144-5p, hsa-miR-122b-5p, hsa-miR-148b-3p, hsa-miR-2682-5p, hsa-miR-151a-5p, hsa-miR-7113-3p, hsa-miR-6512-3p, hsa-miR-4716-5p, hsa-miR-365b-3p, hsa-miR-664a-3p, hsa-miR-361-3p, hsa-miR-4776-3p, hsa-miR-3150b-3p, hsa-miR-6838-5p, hsa-miR-3142, hsa-miR-8066, hsa-let-7d-5p, hsa-miR-9-3p, hsa-miR-1343-5p, hsa-let-7e-5p, hsa-miR-30e-5p,
hsa-miR-548z, hsa-miR-1245b-3p, hsa-miR-5197-3p, hsa-miR-1236-3p, hsa-miR-6742-5p, hsa-miR-95-3p, hsa-miR-519a-3p, hsa-miR-6839-5p, hsa-miR-6500-3p, hsa-miR-3692-3p, hsa-miR-4689, hsa-miR-142-3p, hsa-miR-3667-3p, hsa-miR-1303, hsa-miR-6130, hsa-miR-6782-5p, hsa-miR-4733-5p, hsa-miR-4649-5p, hsa-miR-7-1-3p, hsa-miR-4749-3p, hsa-miR-3663-5p, hsa-miR-455-3p, hsa-miR-4643, hsa-miR-19a-3p, hsa-miR-4307,
hsa-miR-8089, hsa-miR-6791-5p, hsa-miR-214-5p, hsa-miR-19b-3p, hsa-miR-29a-3p, hsa-miR-3194-3p, hsa-miR-1229-3p, hsa-miR-208a-3p, hsa-miR-5579-3p, hsa-miR-766-3p, hsa-miR-6783-5p, hsa-miR-3155b, hsa-miR-3134, hsa-miR-6809-3p, hsa-miR-944, hsa-miR-3158-5p, hsa-miR-9-5p, hsa-miR-516a-3p, hsa-miR-193a-3p, hsa-miR-484, hsa-miR-301b-3p, hsa-miR-1915-5p, hsa-miR-371b-3p, hsa-miR-122-5p, hsa-miR-6134,
hsa-miR-6785-5p, hsa-miR-6847-3p, hsa-miR-7154-3p, hsa-miR-128-3p, hsa-miR-4422, hsa-miR-4757-5p, hsa-miR-4697-5p, hsa-miR-6794-5p, hsa-miR-451b, hsa-miR-769-3p, hsa-miR-6880-5p, hsa-miR-3196, hsa-miR-502-5p, hsa-miR-4533, hsa-miR-186-3p, hsa-miR-3664-3p, hsa-miR-4267, hsa-miR-4709-5p, hsa-miR-384, hsa-miR-214-3p, hsa-miR-3125, hsa-miR-548d-3p, hsa-miR-361-5p, hsa-miR-6516-5p, hsa-miR-4451,
hsa-miR-5579-5p, hsa-miR-3662, hsa-miR-135a-3p, hsa-miR-589-3p, hsa-miR-185-5p, hsa-miR-4478, hsa-miR-4751, hsa-miR-4278, hsa-miR-642b-5p, hsa-miR-153-5p, hsa-miR-6779-5p, hsa-miR-6773-5p, hsa-miR-5197-5p, hsa-miR-6889-5p, hsa-miR-3123, hsa-miR-6812-5p, hsa-miR-30c-1-3p, hsa-miR-4728-5p, hsa-miR-1321, hsa-miR-7847-3p, hsa-miR-4269, hsa-miR-301a-3p, hsa-miR-1275, hsa-miR-487a-3p, hsa-miR-586,
hsa-miR-4423-3p, hsa-miR-4723-3p, hsa-miR-107, hsa-miR-5189-3p, hsa-miR-3140-3p, hsa-miR-6790-5p, hsa-miR-4680-5p, hsa-miR-1229-5p, hsa-miR-30a-5p, hsa-miR-3150b-5p, hsa-miR-6768-3p, hsa-miR-3165, hsa-miR-6851-5p, hsa-miR-5700, hsa-miR-7854-3p, hsa-miR-6807-5p, hsa-miR-525-5p, hsa-miR-429, hsa-miR-4273, hsa-miR-1292-3p, hsa-miR-513c-5p, hsa-miR-365a-3p, hsa-miR-639, hsa-miR-410-3p, hsa-miR-5591-5p,
hsa-miR-195-5p, hsa-miR-3180-3p, hsa-miR-505-3p, hsa-miR-6870-3p, hsa-miR-516b-3p, hsa-miR-223-5p, hsa-miR-676-3p, hsa-miR-6804-3p, hsa-miR-3155a, hsa-miR-26a-2-3p, hsa-miR-2278, hsa-miR-1261, hsa-miR-32-5p, hsa-miR-3659, hsa-miR-216a-5p, hsa-miR-18b-5p, hsa-miR-5189-5p, hsa-miR-6090, hsa-miR-520d-3p, hsa-miR-106b-5p, hsa-miR-4789-3p, hsa-miR-6769b-3p, hsa-miR-548f-5p, hsa-miR-888-5p, hsa-miR-620,
hsa-miR-3150a-5p, hsa-miR-3183, hsa-miR-4537, hsa-miR-6806-3p, hsa-miR-4723-5p, hsa-miR-5190, hsa-miR-7107-5p, hsa-miR-27a-3p, hsa-miR-769-5p, hsa-miR-3613-3p, hsa-miR-520e-3p, hsa-miR-765, hsa-miR-6805-5p, hsa-miR-92b-3p, hsa-miR-3649, hsa-miR-4487, hsa-miR-4531, hsa-miR-3197, hsa-miR-509-3-5p, hsa-miR-4762-3p, hsa-miR-6751-3p, hsa-miR-873-5p, hsa-miR-6768-5p, hsa-miR-4485-5p, hsa-miR-6825-5p,
hsa-miR-183-5p, hsa-miR-3689d, hsa-miR-5701, hsa-miR-29b-2-5p, hsa-miR-6843-3p, hsa-miR-4661-3p, hsa-miR-6879-3p, hsa-miR-1270, hsa-miR-519e-3p, hsa-miR-143-3p, hsa-miR-26b-5p, hsa-miR-371b-5p, hsa-miR-4653-3p, hsa-miR-219a-1-3p, hsa-miR-652-3p, hsa-miR-922, hsa-miR-6736-3p, hsa-miR-6882-3p, hsa-miR-597-3p, hsa-miR-4722-3p, hsa-miR-362-3p, hsa-miR-578, hsa-miR-3184-3p, hsa-miR-548as-3p, hsa-miR-6818-3p,
hsa-miR-3714, hsa-miR-4323, hsa-miR-1180-5p, hsa-miR-29a-5p, hsa-miR-324-3p, hsa-miR-5089-5p, hsa-miR-200b-3p, hsa-miR-6816-5p, hsa-miR-125a-3p, hsa-miR-483-3p, hsa-miR-182-5p, hsa-miR-4292, hsa-miR-4308, hsa-miR-542-3p, hsa-miR-3173-3p, hsa-miR-371a-5p, hsa-miR-4483, hsa-miR-323a-5p, hsa-miR-31-5p, hsa-miR-1305, hsa-miR-6893-5p, hsa-miR-6776-5p, hsa-miR-7161-3p, hsa-miR-3612, hsa-miR-3942-5p,
hsa-miR-6840-5p, hsa-miR-4433a-5p, hsa-miR-654-5p, hsa-miR-548g-5p, hsa-miR-1255b-2-3p, hsa-miR-520a-5p, hsa-miR-5094, hsa-miR-6720-5p, hsa-miR-6727-3p, hsa-miR-4651, hsa-miR-520a-3p, hsa-miR-605-3p, hsa-miR-658, hsa-miR-145-5p, hsa-miR-6131, hsa-miR-761, hsa-miR-4644, hsa-miR-4756-5p, hsa-miR-1827, hsa-miR-2681-5p, hsa-miR-633, hsa-miR-494-3p, hsa-miR-4769-3p, hsa-miR-6867-5p, hsa-miR-4482-5p,
hsa-miR-373-5p, hsa-miR-6780b-5p, hsa-miR-148a-3p, hsa-miR-6797-5p, hsa-miR-4525, hsa-miR-34c-5p, hsa-miR-670-5p, hsa-let-7i-5p, hsa-miR-497-3p, hsa-miR-7160-5p, hsa-miR-508-3p, hsa-miR-6892-3p, hsa-miR-4658, hsa-miR-4639-3p, hsa-miR-4673, hsa-miR-6870-5p, hsa-miR-942-5p, hsa-miR-186-5p, hsa-miR-329-5p, hsa-miR-4255, hsa-miR-4761-5p, hsa-miR-4482-3p, hsa-miR-6762-3p, hsa-miR-2115-5p, hsa-miR-4701-5p,
hsa-miR-9500, hsa-miR-130b-5p, hsa-miR-6726-5p, hsa-miR-593-5p, hsa-miR-193b-5p, hsa-miR-342-5p, hsa-miR-4287, hsa-miR-3141, hsa-miR-5004-5p, hsa-miR-203b-3p, hsa-miR-6724-5p, hsa-miR-133a-3p, hsa-miR-4435, hsa-miR-6086, hsa-miR-4724-5p, hsa-miR-338-3p, hsa-miR-206, hsa-miR-4441, hsa-miR-4677-5p, hsa-miR-98-3p, hsa-miR-4768-3p, hsa-miR-6805-3p, hsa-miR-6777-5p, hsa-miR-6801-5p, hsa-miR-1257,
hsa-miR-519e-5p, hsa-let-7a-3p, hsa-miR-764, hsa-miR-6856-3p, hsa-miR-221-3p, hsa-miR-5697, hsa-miR-4638-5p, hsa-miR-548al, hsa-miR-6792-3p, hsa-miR-3529-5p, hsa-miR-375-3p, hsa-miR-6794-3p, hsa-miR-548aa, hsa-miR-6878-5p, hsa-miR-6846-3p, hsa-miR-6760-5p, hsa-miR-548an, hsa-miR-1250-3p, hsa-miR-588, hsa-miR-3180, hsa-miR-613, hsa-miR-4302, hsa-miR-3162-5p, hsa-miR-296-5p, hsa-miR-2054,
hsa-miR-6890-3p, hsa-miR-3928-3p, hsa-miR-7977, hsa-miR-6758-5p, hsa-miR-6077, hsa-miR-6891-5p, hsa-miR-6513-5p, hsa-miR-302e, hsa-miR-25-5p, hsa-miR-499a-3p, hsa-miR-4286, hsa-miR-652-5p, hsa-miR-15b-5p, hsa-miR-6871-5p, hsa-miR-5590-5p, hsa-miR-224-5p, hsa-miR-6502-3p, hsa-let-7f-1-3p, hsa-miR-4775, hsa-miR-6079, hsa-miR-5698, hsa-miR-432-3p, hsa-miR-5692b, hsa-miR-6737-5p, hsa-miR-4486,
hsa-miR-627-3p, hsa-miR-2861, hsa-miR-504-3p, hsa-miR-3187-3p, hsa-miR-580-5p, hsa-miR-4437, hsa-miR-939-5p, hsa-miR-369-3p, hsa-miR-6895-3p, hsa-miR-576-5p, hsa-miR-6759-5p, hsa-miR-591, hsa-miR-6756-3p, hsa-miR-520b-3p, hsa-miR-3928-5p, hsa-miR-508-5p, hsa-miR-4747-5p, hsa-miR-4510, hsa-miR-34b-5p, hsa-miR-4326, hsa-miR-6770-5p, hsa-miR-5691, hsa-miR-518a-5p, hsa-miR-6744-3p, hsa-miR-541-3p,
hsa-miR-6808-5p, hsa-miR-1249-5p, hsa-miR-6510-5p, hsa-miR-6729-5p, hsa-miR-3617-3p, hsa-miR-330-3p, hsa-miR-6779-3p, hsa-miR-6780a-3p, hsa-miR-4716-3p, hsa-miR-8084, hsa-miR-6881-3p, hsa-miR-663b, hsa-miR-8077, hsa-miR-452-5p, hsa-let-7c-5p, hsa-miR-491-5p, hsa-miR-3910, hsa-miR-7108-5p, hsa-miR-5580-5p, hsa-miR-6819-5p, hsa-miR-182-3p, hsa-miR-1304-5p, hsa-miR-6787-3p, hsa-miR-1208, hsa-miR-6858-3p,
hsa-miR-887-5p, hsa-miR-18a-3p, hsa-miR-6827-5p, hsa-miR-6834-3p, hsa-miR-6884-5p, hsa-miR-6778-3p, hsa-miR-452-3p, hsa-miR-5696, hsa-miR-92a-2-5p, hsa-miR-4789-5p, hsa-miR-485-3p, hsa-miR-1304-3p, hsa-miR-4786-5p, hsa-miR-511-3p, hsa-miR-550a-3-5p, hsa-miR-569, hsa-miR-548ah-5p, hsa-miR-149-5p, hsa-miR-744-3p, hsa-miR-138-2-3p, hsa-miR-4999-5p, hsa-miR-6811-3p, hsa-miR-665, hsa-miR-4458, hsa-miR-106a-5p,
hsa-miR-1247-3p, hsa-miR-203a-5p, hsa-miR-4793-3p, hsa-miR-3187-5p, hsa-miR-6769b-5p, hsa-miR-138-1-3p, hsa-miR-1224-5p, hsa-miR-5010-5p, hsa-miR-6796-3p, hsa-miR-548ap-3p, hsa-miR-4514, hsa-miR-708-5p, hsa-miR-548au-3p, hsa-miR-4700-5p, hsa-miR-6072, hsa-miR-3929, hsa-miR-208b-3p, hsa-miR-6133, hsa-miR-4536-5p, hsa-miR-24-3p, hsa-miR-195-3p, hsa-miR-6842-3p, hsa-miR-6716-5p, hsa-miR-6823-5p, hsa-miR-15b-3p,
hsa-miR-6835-3p, hsa-miR-6749-3p, hsa-miR-196a-5p, hsa-miR-3614-5p, hsa-miR-6128, hsa-miR-124-3p, hsa-miR-1184, hsa-miR-6511b-5p, hsa-miR-3135b, hsa-miR-1296-5p, hsa-miR-3192-3p, hsa-miR-5590-3p, hsa-miR-570-3p, hsa-miR-628-5p, hsa-miR-7853-5p, hsa-miR-6880-3p, hsa-miR-5007-3p, hsa-miR-6763-5p, hsa-miR-548a-3p, hsa-miR-450a-1-3p, hsa-miR-4787-5p, hsa-miR-140-3p, hsa-miR-3667-5p, hsa-miR-1260a, hsa-miR-33a-5p,
hsa-miR-3153, hsa-miR-7154-5p, hsa-miR-4667-3p, hsa-miR-548ay-3p, hsa-miR-513b-3p, hsa-miR-5680, hsa-miR-5694, hsa-miR-6747-3p, hsa-miR-379-5p, hsa-miR-7106-5p, hsa-miR-3124-5p, hsa-miR-370-3p, hsa-miR-380-3p, hsa-miR-548t-5p, hsa-miR-1252-5p, hsa-miR-6873-3p, hsa-miR-543, hsa-miR-8063, hsa-miR-4763-5p, hsa-miR-3133, hsa-miR-3163, hsa-miR-3609, hsa-miR-6790-3p, hsa-miR-532-5p, hsa-miR-3116,
hsa-miR-877-5p, hsa-miR-6865-5p, hsa-miR-1226-3p, hsa-miR-5191, hsa-miR-152-3p, hsa-miR-548e-3p, hsa-miR-3132, hsa-miR-3136-3p, hsa-miR-6506-5p, hsa-miR-612, hsa-miR-4284, hsa-miR-2052, hsa-miR-324-5p, hsa-miR-1266-5p, hsa-miR-6715b-5p, hsa-miR-3914, hsa-miR-892c-3p, hsa-miR-4766-5p, hsa-miR-1199-5p, hsa-miR-125a-5p, hsa-miR-199b-5p, hsa-miR-200a-3p, hsa-miR-548ao-3p, hsa-miR-4295, hsa-miR-3614-3p,
hsa-miR-3175, hsa-miR-1273h-5p, hsa-miR-4445-3p, hsa-miR-3149, hsa-miR-6745, hsa-miR-718, hsa-miR-100-5p, hsa-miR-513b-5p, hsa-miR-3978, hsa-miR-25-3p, hsa-miR-6847-5p, hsa-miR-527, hsa-miR-664b-3p, hsa-miR-6739-5p, hsa-miR-329-3p, hsa-miR-539-3p, hsa-miR-6739-3p, hsa-miR-515-3p, hsa-miR-1913, hsa-miR-4768-5p, hsa-miR-299-5p, hsa-miR-196b-5p, hsa-miR-3934-5p, hsa-miR-4314, hsa-miR-4767,
hsa-miR-6755-5p, hsa-miR-6815-5p, hsa-miR-1271-5p, hsa-miR-17-3p, hsa-miR-3925-5p, hsa-miR-567, hsa-miR-4697-3p, hsa-miR-4257, hsa-miR-4472, hsa-miR-668-5p, hsa-miR-383-3p, hsa-miR-6856-5p, hsa-miR-6507-3p, hsa-miR-562, hsa-miR-3913-5p, hsa-miR-4669, hsa-miR-1976, hsa-miR-624-3p, hsa-miR-1267, hsa-miR-449b-5p, hsa-miR-6742-3p, hsa-miR-5581-5p, hsa-miR-8485, hsa-miR-4290, hsa-miR-3646,
hsa-miR-6837-5p, hsa-miR-1207-3p, hsa-miR-204-3p, hsa-miR-548h-3p, hsa-miR-1307-3p, hsa-miR-7855-5p, hsa-miR-4685-3p, hsa-miR-5693, hsa-miR-378j, hsa-miR-197-3p, hsa-miR-335-3p, hsa-miR-3689b-3p, hsa-miR-141-5p, hsa-miR-197-5p, hsa-miR-4731-5p, hsa-miR-509-5p, hsa-miR-2114-5p, hsa-miR-16-2-3p, hsa-miR-6733-5p, hsa-miR-204-5p, hsa-miR-153-3p, hsa-miR-598-3p, hsa-miR-7975, hsa-miR-372-5p, hsa-miR-298,
hsa-miR-3605-5p, hsa-miR-3924, hsa-miR-5093, hsa-miR-4446-5p, hsa-miR-4447, hsa-miR-6514-5p, hsa-miR-192-5p, hsa-miR-548s, hsa-miR-5582-5p, hsa-miR-92a-3p, hsa-miR-136-5p, hsa-miR-6731-5p, hsa-miR-1228-3p, hsa-miR-934, hsa-miR-30b-5p, hsa-miR-3130-3p, hsa-miR-1237-5p, hsa-let-7f-5p, hsa-miR-7156-5p, hsa-miR-760, hsa-miR-454-3p
